Structure: larval DN2 neuron
Species: Drosophila melanogaster
Database: Alliance of Genome Resources curated wild-type expression
Description: Neuron whose soma is located in a region lateral and posterior to that of the DN1 neurons in the dorsal region of the larval brain, in the vicinity of the dorsal s-LNv terminals. It arborizes in this area and projects to the contralateral side of the brain, arborizing in the dorsomedian protocerebrum. It does not arborize in the larval optic neuropil (Keene et al., 2011). It exhibits strong circadian cycling of Period (FBgn0003068), with expression starting at about 15 hours post-hatching. There are one or two of these cells per hemisphere.
Identifier: FBbt:00001916
Synonyms: DN2L; dorsal neuron-2 larval; larval dorsal neuron-2
Parent terms: is a larval DN period neuron

Genes expressed here (4):
- Clk (Clock): (second instar larval stage, in situ reporter) PMID:26041931; (first instar larval stage, in situ reporter) PMID:26041931
- cwo (clockwork orange): (larval stage, in situ reporter) PMID:18375860
- per (period): (larval stage, in situ reporter) PMID:9254686; (larval stage, immunohistochemistry) PMID:10842219; 1 more
- tim (timeless): (larval stage, in situ reporter) PMID:10842219; (third instar larval stage, in situ reporter) PMID:16320241; 3 more
